ART3
Homo sapiens, Harmonizome dataset Pathway Commons Protein-Protein Interactions

ADP-ribosyltransferase 3. This gene encodes an arginine-specific ADP-ribosyltransferase. The encoded protein catalyzes a reversible reaction which modifies proteins by the addition or removal of ADP-ribose to an arginine residue to regulate the function of the modified protein. An ADP-ribosyltransferase pseudogene is located on chromosome 11. Multiple transcript variants encoding different isoforms have been found for this gene. [provided by RefSeq, Dec 2011] (NCBI Entrez Gene Database, 419)

Link: http://www.ncbi.nlm.nih.gov/gene/419
Set type: interacting protein
Association: protein-protein associations from low-throughput or high-throughput protein-protein interaction data
Measurement: association by data aggregation

Genes (2):
- ALCAM (activated leukocyte cell adhesion molecule)
- PRKCD (protein kinase C delta)
